Compound: Pyrrolidine
Species: Homo sapiens
Database: Probes & Drugs

Targets (11):
- CHRNA3 (cholinergic receptor nicotinic alpha 3 subunit): biochemical pActivity 4.6
- CHRNA4 (cholinergic receptor nicotinic alpha 4 subunit): biochemical pActivity 4.6
- CHRNA6 (cholinergic receptor nicotinic alpha 6 subunit): biochemical pActivity 4.6
- CHRNA7 (cholinergic receptor nicotinic alpha 7 subunit): biochemical pActivity 4.6
- CHRNB3 (cholinergic receptor nicotinic beta 3 subunit): biochemical pActivity 4.6
- CHRNB4 (cholinergic receptor nicotinic beta 4 subunit): biochemical pActivity 4.6
- CHRNA9 (cholinergic receptor nicotinic alpha 9 subunit): biochemical pActivity 4.6
- CHRNA2 (cholinergic receptor nicotinic alpha 2 subunit): biochemical pActivity 4.6
- CHRNA5 (cholinergic receptor nicotinic alpha 5 subunit): biochemical pActivity 4.6
- CHRNB2 (cholinergic receptor nicotinic beta 2 subunit): biochemical pActivity 4.6
- CHRNA10 (cholinergic receptor nicotinic alpha 10 subunit): biochemical pActivity 4.6
